# progressive hair loss

Organism: Mus musculus
Source: Mouse Genome Informatics, Mammalian Phenotype annotations of single-gene genotypes

thinning of hair (coat) over time, usually in a defined pattern, until entirely gone with no recurrent growth

Genes whose perturbation gives this phenotype (11):
- Cers4 (ceramide synthase 4): Cers4<tm1.1Kwi>/Cers4<tm1.1Kwi> PMID:24738593
- E2f2 (E2F transcription factor 2): E2f2<tm1Zubi>/E2f2<tm1Zubi> PMID:11754817
- Frl (furloss): Frl<a>/Frl<+> PMID:6863894; Frl<b>/Frl<+> PMID:6863894; Frl<c>/Frl<+> PMID:6863894
- Gk5 (glycerol kinase 5): Gk5<m4Btlr>/Gk5<m4Btlr>
- Gli2 (GLI-Kruppel family member GLI2): Gli2<tm2.1Alj>/Gli2<tm3.1(Gli1)Alj> PMID:11748151; Gli2<tm3(Gli1)Alj>/Gli2<tm3(Gli1)Alj> PMID:11748151; Gli2<tm3.1(Gli1)Alj>/Gli2<+> PMID:11748151
- Gsdma3 (gasdermin A3): Gsdma3<M1Btlr>/Gsdma3<+>; Gsdma3<M1Btlr>/Gsdma3<M1Btlr>; Gsdma3<Ae>/Gsdma3<Ae> PMID:22155111; 2 more
- Hr (Hr, lysine demethylase and nuclear receptor corepressor): Hr<rh>/Hr<rh>; Hr<Tg5053Mm>/Hr<Tg5053Mm> PMID:8281013; Hr<rh-R>/Hr<rh-R> PMID:20080498; 2 more
- Noa (Naruto Otsuka atrichia): Noa/Noa<+>
- Ny: Ny/Ny<+>
- Scd1 (stearoyl-Coenzyme A desaturase 1): Scd1<tm1Ntam>/Scd1<tm1Ntam> PMID:11533264
- Tmprss6 (transmembrane serine protease 6): Tmprss6<msk>/Tmprss6<msk> PMID:18451267; Tmprss6<m2Btlr>/Tmprss6<m2Btlr>

Identifier: MP:0009004
Parent terms: is a abnormal hair growth
